Protein prenyl transferase (PPTF)
Therapeutic Target Database, literature-reported target



Drugs by highest clinical status
Terminated: B-581 (inhibitor)
